DSG3
Homo sapiens, Harmonizome dataset Pathway Commons Protein-Protein Interactions

desmoglein 3. Desmosomes are cell-cell junctions between epithelial, myocardial, and certain other cell types. Desmoglein 3 is a calcium-binding transmembrane glycoprotein component of desmosomes in vertebrate epithelial cells. Currently, three desmoglein subfamily members have been identified and all are members of the cadherin cell adhesion molecule superfamily. These desmoglein gene family members are located in a cluster on chromosome 18. This protein has been identified as the autoantigen of the autoimmune skin blistering disease pemphigus vulgaris. [provided by RefSeq, Jul 2008] (NCBI Entrez Gene Database, 1830)

Link: http://www.ncbi.nlm.nih.gov/gene/1830
Set type: interacting protein
Association: protein-protein associations from low-throughput or high-throughput protein-protein interaction data
Measurement: association by data aggregation

Genes (5):
CASP3, FURIN, JUP, PKP3, WWOX
